Organism: Homo sapiens
Source: ChEA3 tissue library, fibroblast
Content: genes co-expressed with the factor in samples of this tissue

Co-expressed genes (300):
LMO3, DPP6, PPIL6, SLC25A48, RPS3AP46, SCUBE1, GPR35, CFAP157, ZNF66, CDKL1, MTHFD2P1, CD3G, USF1, CELF4, SULT1A1, C16orf54, TRIM72, RHD, CELF5, HMGN1P14, GPLD1, ZSWIM1, AMER3, SFI1, LRRC37A,
DAW1, EFR3B, MDGA2, ELAVL3, SLC26A4, LYPD4, PCDH17, DOK2, ZNF578, PGBD4, CACNA1E, FBXL17, SERAC1, HTATSF1P1, SUZ12P1, RAB12, MPZL3, ZNF333, GCM1, ANKRD13D, ALG14, MS4A2, STK31, LRRC4C, CACNA1A,
NIFKP4, AC091493.1, RSRC1, ZNF414, POU2F3, PCDHB1, RP11-451G4.2, ZNF268, PTGIR, GDPGP1, HINT3, LLNLF-187D8.1, MSX1, MIA2, CTD-2062F14.2, BCDIN3D, ZNF652, GRM3, TIMM50, KXD1, CNR2, RP11-503N18.5, PPM1N, LTB4R, MON1B,
FMR1, RP5-994D16.11, DNASE1, OPRK1, CNKSR2, U2AF1L4, DCUN1D3, SLITRK4, MARVELD3, FGF18, HIF3A, TRIM41, SPATA4, PDE11A, ZNF320, SDC3, GNPTAB, KCNJ3, KCNMB1, HNF1B, KLHL30, METTL16, LGI1, STRIP2, DLX6,
BPNT1, SIX3, AC083899.1, RP11-113I24.1, CCNDBP1, ADNP, RP11-350G24.2, BTBD7P1, HAUS5, PIGX, RP11-334E6.2, VAMP2, IL5RA, CD226, EYA1, ERBB3, TNFRSF25, ZNF397, TNIP3, CCNC, SHROOM1, TIPE1, FOXB1, PRCP, GPR85,
RP1-34L19.1, GPATCH2, H2BC26, ITGAX, RP11-628J14.1, UBTFL11, ZNF688, RP11-93O17.2, ZC2HC1C, ARID3A, ABC7-42418200C9.1, FGF8, PCDHGB6, EMP2, RP11-43P5.1, HNRNPA1P54, NOVA1, RSKR, LANCL3, UBTFL9, RP11-44M6.3, KCNJ15, MS4A10, AFMID, KIAA1210,
SRGAP2B, XKR4, SP110, FBXO48, FCGR2A, MYH7B, TOX4, MYOG, CICP27, PEAK3, KLLN, AC002429.5, ZBTB20, PER2, KHDRBS2, C6orf132, SAMD12, PPIAL4G, SLC29A4, STAG2, FGF12, RREB1, ATP8A2, PCDH9, ZNF285,
PPARA, LIPH, FAM184B, SPATA17, NOL4, SYT12, KIF3B, SENP2, HOOK2, TTC39C, MOGAT3, GJD2, NOG, ZNF280B, ACSF3, MIR9-1HG, OR8B5P, SHOX, RP11-473P24.2, FAM110D, KB-1980E6.2, CACNA1D, FAM76A, MAPKBP1, DAAM1,
FAM110B, ABCD4, SKIDA1, ANKS4B, ICA1L, SRSF4, CCR4, SLITRK1, RND2, AC008686.1, RNF122, PCNX2, MMACHC, USP27X, ZDHHC15, RAD52, CAMK2B, RAB2B, ANO5, FOXP2, RND1, HNRNPA1P40, KAT8, BTN3A2, ZNF891,
TCEANC, FAR2P1, RBFOX3, ONECUT2, CCNL1, AC000367.1, ADRB1, HOMER2, PLD5, CCDC170, EMCN, DCLRE1C, MIGA1, ASGR1, RP11-38O23.4, NPAS3, RRN3P3, ZNF70, FADS3, IL1RAPL1, THRB, CYCSP35, SLC35F1, DSTNP1, SSH1,
GRIA4, AC074141.3, ELAPOR1, GPR83, SIAE, OR7E126P, TNFRSF13C, MIX23, PPIE, SYT14, RGS9, FILIP1, STARD9, DCP1A, ZNF527, PAK5, PAX6, FFAR2, CADPS, GABBR2, SAMD3, DR1, COMMD4, ARHGEF26, KBTBD7,
BAP1, TRIM38, ZNF284, CASZ1, PTAFR, NEK5, TRPM4, GRIN2A, LILRA5, NFATC3, ZNG1E, NOS1AP, FKBP9P1, ZNF483, RP5-928E24.4, TIAL1, RP4-569D19.5, PDGFA, RPS6KA6, MRPS23, C10orf67, SLC16A10, B4GALT1, ADH6, HDHD3

Transcription factor: EMX2 (empty spiracles homeobox 2)
